# spreading

Organism: Homo sapiens
Source: Harmonizome dataset GeneRIF Biological Term Annotations
Set type: biological term
Association: gene-biological term associations from literature-supported statements describing functions of genes
Measurement: association by literature curation

Genes (226):
SET, FBLN5, CD274, CSPG4, ADAM22, FCGR1A, RAPGEF3, CAP1, ARHGAP18, MMP14, RHOA, PRKCE, PLD2, CAPN2, DDR1, CEACAM5, RAP1A, GRK2, KIFC1, CCL21, CD44, VWF, ITGA3, ACTB, TM4SF5,
ITGA2B, NOX1, CDKN1B, MIR10B, AKT1, FZR1, PTPRB, BCAR1, PXN, ACP5, PTGS2, KIT, CSK, TESK1, NHERF1, CD9, EZR, GAST, RAC1, TET1, HNRNPA1, SNCA, OPHN1, AURKB, UCHL1,
DIRAS3, MAP4, ITGA6, CEACAM1, CDH1, SLC2A1, H2AX, CFL1, GSK3B, VAV1, MYO1C, MC1R, CD81, NUCLEOLIN, FGFRL1, CD24, PTK2, TGFB1, MYO6, LIMS1, MAZ, PIK3CA, COL4A3, ICAM1, PI4K2A,
SDC4, CTTN, EP300, THBS1, PACSIN2, LAMA5, ITGB3, PARVA, CDC42, FBLN1, ARHGEF7, TP53INP1, FN1, CIB1, SRC, AFDN, MARCKS, VAV2, ARHGAP1, CCL2, TIMP2, FLNB, RHOG, TNC, CAPNS1,
CXCL8, CCR7, BRAF, CD36, IRX1, CD209, PTPA, FOXP3, ARHGAP45, ITGAV, GTF3C1, CRK, HBEGF, MAPK1, PDHA1, FLNA, NCAM1, ZFYVE21, ROCK1, KLK3, GP6, FHOD1, WT1, ELP3, LGALS3,
CBL, DDR2, HGF, YWHAB, MAP2, RACK1, EGFR, ILK, ARHGEF6, TRIO, DOCK5, GBP1, ACTN1, SAMSN1, SKP2, ITGB1, CHI3L1, ARAP3, PHACTR3, WAS, PAFAH1B2, S100A10, VTN, LMNA, FBLIM1,
CACNA1A, VIM, ITGA2, PRKCD, VCAN, PTK2B, ITGB2, SRGAP2, PLCG1, SDC1, CD63, DOCK1, CDH13, WASF1, ACTR2, ITGA5, OLA1, TNFRSF11A, SNCG, TERT, LGALS1, CASS4, ADAM12, DCC, CD151,
DBNL, MUC5AC, GIT1, ARHGAP5, BDKRB2, YWHAZ, MYOC, HRAS, PLAUR, SEMA3A, NEDD9, MYH9, HOXA4, ASAP1, MYADM, P2RY2, PTPRA, SPARC, CRKL, MMP1, HDAC6, ATP6V0C, ASB2, SORBS1, GP1BA,
MAPK14, ICOS, TIAM1, RPS6KB2, NF1, PLEK2, RUNX3, BST2, APBB1IP, ABL1, ITGB4, LPAR1, KRAS, RACGAP1, RRM2B, PRKCA, VCL, BTK, LGALS8, ITGA4, PPP2R2A, TNFRSF6B, VAMP7, ARHGAP24, FERMT3,
PLD1
